Organism: Homo sapiens
Source: MSigDB 2026.2.Hs, GO biological process

Members (11):
- DDX11 (DEAD/H-box helicase 11)
- MARS1 (methionyl-tRNA synthetase 1)
- MTOR (mechanistic target of rapamycin kinase)
- PIH1D1 (PIH1 domain containing 1)
- NUCLEOLIN (nucleolin multifunctional protein)
- SMARCA4 (SWI/SNF related BAF chromatin remodeling complex subunit ATPase 4)
- NOL11 (nucleolar protein 11)
- SIRT7 (sirtuin 7)
- IPPK (inositol-pentakisphosphate 2-kinase)
- PWP1 (PWP1 homolog, endonuclein)
- SMARCB1 (SWI/SNF related BAF chromatin remodeling complex subunit B1)

Gene set: GOBP_POSITIVE_REGULATION_OF_TRANSCRIPTION_OF_NUCLEOLAR_LARGE_RRNA_BY_RNA_POLYMERASE_I
positive regulation of transcription of nucleolar large rRNA by RNA polymerase I
Exact source: GO:1901838
